Organism: Homo sapiens
Source: LncTarD

Positively regulated targets (1):
- EGR4 (early growth response 4): Non-small cell lung cancer, interact with protein, cell growth(+); PMID 30556283

Regulator (lncRNA or gene): ZNF205-AS1 (ZNF205 antisense RNA 1)
